Organism: Caenorhabditis elegans
Source: TransmiR v3, literature

Activated microRNAs (1):
- cel-mir-228: PMID 18794350

Transcription factor: egl-44 (TEA domain-containing protein;Transcription enhancer factor-like protein egl-44)
